GO term: Golgi cisterna
Species: Xenopus laevis
Database: Gene Ontology annotations
Description: Any of the thin, flattened membrane-bounded compartments that form the central portion of the Golgi complex.
Identifier: GO:0031985
Synonyms: Golgi apparatus cisterna
Parent terms: is a Golgi apparatus subcompartment; part of Golgi stack
Child terms with annotated genes: Golgi cis cisterna (2); Golgi medial cisterna (2); Golgi cisterna membrane (83)
Aspect: cellular component
Evidence codes: ISS sequence or structural similarity

Genes annotated directly (2):
- golph3l.S (golgi phosphoprotein 3-like S homeolog): located in, ISS
- golph3l.L (golgi phosphoprotein 3-like L homeolog): located in, ISS

Further genes annotated to more specific terms (83):
atp2c1.L, atp2c1.S, b3galt6.L, b3galt6.S, b4galnt3.L, b4galnt3.S, b4galnt4.L, b4galnt4.S, b4galt1.L, b4galt1.S, b4galt1l.L, b4galt2.L, b4galt2.S, b4galt3.L, b4galt3.S, b4galt3l1.L, b4galt3l1.S, b4galt3l2.L, b4galt3l2.S, b4galt4.L, b4galt4.S, b4galt5.L, b4galt5.S, b4galt6.L, b4galt6.S,
b4galt7.L, b4galt7.S, chpf.L, chpf.S, chpf2.S, chsy1.L, chsy1.S, csgalnact1.L, csgalnact1.S, csgalnact2.L, fut1.L, fut1.S, fut2.L, fut2.S, fut3.L, fut4.S, fut5.S, fut6.2.L, fut6.S, fut7.L, fut8.L, fut8.S, fut9.L, fut9.S, galnt1.S,
galnt2.S, golph3.L, golph3.S, hace1.L, mob4.L, mob4.S, nsg1.L, nsg1.S, psenen.L, psenen.S, sar1a.L, sar1a.S, sar1b.L, scfd1.L, slc30a5.L, slc30a5.S, slc30a7.L, slc30a7.S, sort1.S, st3gal1.L, st3gal1.S, st3gal2.L, st3gal2.S, st3gal3.S, st3gal4.L,
st3gal8.L, st3gal8.S, st6gal1.L, st6gal1.S, st6gal2.L, st6gal2.S, uxs1.L, uxs1.S
